Gene set: LP1
Species: Homo sapiens
Database: Harmonizome dataset CCLE Cell Line Gene CNV Profiles
Set type: cell line
Association: gene-cell line associations by copy number variation of gene across cell lines
Measurement: copy number variation by microarray

High copy number (407):
RGS2, MIR1278, GLRX2, RGS13, RGS1, RO60, UCHL5, BRINP3, C1orf21, EDEM3, PLA2G4A, PTGS2, RGS21, MIR4735, MIR4776-1, MIR4776-2, LOC100130451, PDC, OCLM, ODR4, TPR, PRG4, RGS18, CRB1, ZBTB41,
KCNT2, LHX9, C1orf53, BARD1, IKZF2, B3GALT2, LINC01963, MREG, HMCN1, GS1-279B7.1, IVNS1ABP, NIBAN1, RNF2, DENND1B, F13B, ASPM, ABCA12, VWC2L-IT1, FN1, TMEM169, MARCHF4, XRCC5, PECR, LINC00607, SMARCAL1,
TNP1, IGFBP2, RPL37A, IGFBP5, SWT1, VWC2L, MIR548F2, SLX4, ATIC, DNASE1, TRMT1L, WWC2-AS2, CIBAR1P2, LOC440704, TENM3, WWC2, DCTD, TMEM72-AS1, CFHR5, TRAP1, CREBBP, RCSD1, MPC2, MPZL1, CFHR2,
GPR161, SFT2D2, TIPRL, STYXL2, GPA33, MAEL, ILDR2, TADA1, POGK, FMO9P, KIAA0040, DCAF6, DIRC3, GPR52, ANKRD36BP1, TBX19, XCL2, LOC100505918, MIR557, XCL1, ATP1B1, ADCY10, CREG1, CD247, POU2F1,
MRPS14, CACYBP, TNN, RC3H1, SCARNA3, SLC19A2, CCDC181, BLZF1, SCYL3, METTL18, FIRRM, COP1, SERPINC1, HSD17B7, MIR3119-2, NTMT2, MIR3119-1, CCDC190, F5, SELP, SELL, MIR3658, DPT, TMCO1, TNFSF4,
TNFSF18, LOC100506023, METTL13, SNORD76, SNORD80, SNORD75, ZBTB37, SNORD79, GAS5-AS1, SNORD74, SNORD47, SNORD44, SNORD77, SNORD78, GAS5, SNORD81, MIR199A2, DNM3OS, MIR214, MIR3120, SUCO, LINC00626, LINC01142, GORAB, FMO6P,
MIR1295B, MIR1295A, FMO3, MGST3, LOC440700, ALDH9A1, CFHR4, LOC100505795, RGS4, DDR2, SELE, FAM78B, MIR921, VAMP4, MYOC, PRDX6, FASLG, CENPL, SLC9C2, PIGC, C1orf105, FMO2, PRRX1, FMO1, MROH9,
KIF21B, TOP1P1, DCC, LRRC52, RXRG, LMX1A, FMO4, PYHIN1, NUF2, OR6K6, OR6N1, KIFAP3, OR6K2, OR6K3, OR10Z1, OR6N2, MNDA, SPTA1, KLHL20, TNR, DARS2, LOC730159, INAVA, GPR25, CAMSAP2,
LOC400794, OR10J3, AIM2, FCER1A, ACKR1, IFI16, CADM3, CADM3-AS1, OR6Y1, OR10X1, OR6P1, PRRC2C, ANKRD45, NME7, UCK2, MIR556, SPATA46, OR10J1, CRP, APCS, FCRL6, CFAP45, DUSP23, VSIG8, SNHG28,
SLAMF8, OR10K2, OR10T2, OR10K1, OR10R2, CD1B, CD1E, UAP1, DUSP12, MIR4654, ETV3, CYCSP52, ETV3L, MIR765, LRRC71, ARHGEF11, C1orf226, UHMK1, OR10J5, SH2D1B, LINC01133, TAGLN2, KCNJ10, PIGM, IGSF9,
KCNJ9, ATP1A2, IGSF8, SLAMF9, PEA15, DCAF8, SH2D2A, INSRR, CASQ1, NTRK1, PEAR1, SLAMF6, LOC643542, CD1C, CD1A, CD5L, FCRLB, LOC646268, FCRL1, CFAP126, OLFML2B, PEX19, NHLH1, CRABP2, MRPL24,
ISG20L2, METTL25B, HDGF, NOS1AP, PRCC, DNM3, FCRLA, FCRL2, CD1D, KIRREL1, FCRL5, GPATCH4, NAXE, TTC24, HAPLN2, SLAMF7, SDHC, MPZ, IQGAP3, FCRL4, LY9, PFDN2, PPOX, KLHDC9, USP21,
NIT1, B4GALT3, DEDD, UFC1, ADAMTS4, SLAMF1, CD84, SUMO1P3, COPA, NCSTN, TSACC, BGLAP, PMF1-BGLAP, PMF1, PAQR6, CCT3, GLMP, VHLL, SMG5, TMEM79, MLYCD, VANGL2, FCRL3, MEF2D, NES,
BCAN, APOA2, TOMM40L, NDUFS2, MIR5187, NR1I3, FCER1G, ITLN1, NECTIN4, TSTD1, ARHGAP30, USF1, F11R, ITLN2, CD244, PBX1, MIR9-1, MIR9-1HG, RHBG, SLC25A44, SEMA4A, POU5F1P4, CD48, SCARNA4, SNORA80E,
KHDC4, RGS5, PCP4L1, SHLD2P3, RAB25, LAMTOR2, MEX3A, MIR555, SYT11, RIT1, RXFP4, SSR2, UBQLN4, MSTO1, LMNA, RUSC1-AS1, RUSC1, CLK2, ENTREP3, SCAMP3, HCN3, FDPS, PKLR, ERBB4, ARHGEF2,
GON4L, ASH1L-AS1, SPAG16, MTX1, MIR92B, MUC1, THBS3, EFNA4, ADAM15, DCST1, LOC100505666, EFNA3, ASH1L, KRTCAP2, TRIM46, HSPA6, PMVK, SHC1, PBXIP1, PYGO2, LENEP, MIR4258, CKS1B, FLAD1, EFNA1,
SLC50A1, DPM3, ATF6, ZBTB7B, DCST2, CFHR3, ATP1A4

Low copy number (914):
MPHOSPH8, ACOXL, TENT5C, ZRANB3, PDE4B, LRP2, LEPROT, LEPR, SPACA9, AK8, PRXL2B, BORCS5, AA06, GFI1B, TSC1, PEX2, RPL29P2, EFNB3, PLA2R1, TRDN, TNFRSF14, SNORD10, SNORA48, EIF4A1, SNORA67,
SENP3-EIF4A1, SENP3, WRAP53, FAM95A, BCL2L11, ANKRD20A8P, TEKT4, LOC442028, CD68, MPDU1, NHSL2, MAL, KCNIP3, PROM2, ZNF2, ZNF514, MRPS5, MIR1258, TRIM43, CWC22, HINT1, LYRM7, FKBP7, NBEAL1, PDK1,
MIR1246, LINC01116, MIR10B, HOXD4, HOXD3, HOXD1, HAGLR, HNRNPA3, DLX2, SOX15, NEUROD1, DNAH2, DNAJC10, FRZB, NUP35, COX5B, VWA3B, CNGA3, TRIM43B, FAHD2A, UBE2E3, FCAMR, FCMR, IL24, PIGR,
MIR4437, PJVK, TTN-AS1, RBM45, IFT70A, IFT70B, CIRSR, SCRN3, LINC01305, SP9, PSPC1, METTL8, DCAF17, SLC25A12, DYNC1I2, GORASP2, GAD1, RAPGEF4-AS1, MIR3128, NFE2L2, MTX2, HOXD-AS2, HOXD12, HOXD10, HOXD11,
HOXD8, HOXD9, RAPGEF6, TXNDC9, LYG1, C2orf15, LIPT1, ERC2, EVX2, HOXD13, STK3, FAHD2CP, NEURL3, GPAT2, ARID5A, ADRA2B, ITPRIPL1, STARD7-AS1, ASTL, SNRNP200, CIAO1, DUSP2, TMEM127, STARD7, ANKRD20A9P,
CDCA7, COA5, UNC50, DYRK3, RASSF5, IL10, PFKFB2, YOD1, C4BPA, CD55, C4BPB, C1orf116, MAP3K20-AS1, PLEKHA3, PRKRA, CHRNA1, LINC01124, SP5, PHOSPHO2, CFAP210, PPIG, KLHL23, METTL5, SSB, KANSL3,
FER1L5, LMAN2L, CNNM3, ANKRD23, ANKRD39, CNNM4, MIR3127, UBR3, MIR561, ZSWIM2, MGAT4A, AGPS, CDC42SE2, DLX1, LYG2, EIF5B, MITD1, MRPL30, REV1, CHST10, PDCL3, TSGA10, LNPK, WIPF1, ITPRID2,
NCAPH, ACTR1B, ZAP70, CFAP299, NEMP2, ORMDL1, ASNSD1, INPP1, COL3A1, MIR3606, MIR1245A, MIR1245B, MFSD6, PMS1, SLC40A1, MSTN, HIBCH, DIRC1, MIR3129, COL5A2, IL20, IL18RAP, IL33R, IL18R1, MIR4772,
ATF2, ATP5MC3, MIR933, MAP3K20, TTN, PDE11A, CHN1, OLA1, GPR155, BBS5, KLHL41, FASTKD1, PHOSPHO2-KLHL23, FAM178B, SEMA4C, TFPI, GULP1, LOC100130691, CERS6-AS1, SPC25, DHRS9, METAP1D, SAT2, LONRF2, SNORD89,
RPL31, NMS, CNOT11, RNF149, TBC1D8, MIR5696, FAM171B, NCKAP1, PPP1R1C, C2orf92, NABP1, ANKAR, NAB1, SCN7A, DUSP19, AKAP19, SP3, MAPKAPK2, IL19, TMEM182, SLC67A2, SLC9A2, CR2, RND1, PRKAG1,
ITGA4, KMT2D, DDX23, CACNB3, WNT10B, DDN, ADCY6, MIR4701, SPMIP11, CCNT1, SNORA2B, FBXO28, DEGS1, INPP4A, ITGA6, B3GALT1, G6PC2, HAT1, FXR2, SHBG, IL1R2, CRACDL, MIR205HG, MIR205, C1orf74,
TRAF3IP3, HSD11B1, G0S2, IRF6, CD34, TMEM131, TTC21B-AS1, LOC100506124, TTC21B, OSGEPL1, CACNA1B, CNIH4, WDR26, LBR, MIR4742, MIR320B2, FKBP11, ARF3, WNT1, CERKL, KANSL2, SNORA2C, MIR1291, SNORA2A, RFX8,
CAPN8, WDR75, CCDC185, FAM30A, H1-7, LALBA, OR8S1, ANP32D, LYLDT1, CYBRD1, ZNF641, BROX, MIA3, FAM177B, AIDA, TAF1A, HHIPL2, ZC3H15, MYO1B, LINC01347, IL36R, BATF3, SRP9, MIR664A, SNORA36B,
MIR215, MIR194-1, IARS2, LINC00467, NEK2, ATP1B2, MIR4260, LINC02817, ASB8, PFKM, OR10AD1, CCDC184, SENP1, TMEM106C, COL2A1, MIR29C, LOC148696, MIR29B2, STUM, ACBD3, MIXL1, LIN9, LEFTY1, PYCR2, ABCB10,
RNF187, LEFTY2, SDE2, ACTA1, DUSP5P1, NUP133, ZNF804A, NVL, SERTAD4-AS1, SERTAD4, DRC2, STK17B, RCOR3, PCGEM1, LINC01106, UTP25, TLK1, LYPLAL1, FSIP2, MIR4774, ECRG4, NOSTRIN, BPNT1, RGPD3, IL1R1,
MIR663B, GARIN4, ATF3, NENF, PPP2R5A, SNORA16B, PACC1, SLC30A10, MIR3122, DTL, RGPD4, RD3, TRAF5, SLC30A1, MAP4K4, ITGAV, DUSP10, HLX, RAB4A, SPHAR, TAF5L, CCSAP, URB2, JMJD4, LOC100130093,
ZNF847P, ITPKB, WNT9A, SNAP47, MIR5008, GJC2, PSEN2, IBA57, GUK1, PRSS38, C1orf35, ARF1, MIR3620, MRPL55, WNT3A, H3-3A, TRIM17, MIR4666A, H2AC25, H2BC26, H3-4, GALNT3, GLS, SLC9A4, TP53BP2,
CAPN2, SLC5A7, KIR2DL1, RGPD4-DT, FLVCR1-DT, TATDN3, FLVCR1, ANGEL2, VASH2, LINC00210, TGFB2-AS1, RAPGEF4, RRP15, CALCRL, IL1B, CKAP2L, IL1A, IL37, TTL, POLR1B, FLJ42351, CHCHD5, SLC20A1, ST6GAL2, NSL1,
PLGLA, CAMK1G, EPRS1, INTS7, GCG, FAP, GCA, DPP4, PLXNA2, STAT4, FHL2, MRPS9, GPR45, TGFBRAP1, POU3F3, LINC01114, PANTR1, LINC01102, COQ8A, HNRNPU, PGBD5, RPS6KC1, NPAS2, SLC39A10, CAVIN2,
TMEFF2, FOXD4L1, IL36B, IL36A, IL36RN, PAX8, PAX8-AS1, LYPLAL1-AS1, LINC01341, IL36G, LOC285000, UXS1, ZBTB18, CCDC141, TFCP2L1, TSN, RBM34, TMEM37, MIR4753, PTPN4, CFAP221, TMEM177, LINC01132, LPGAT1, IFIH1,
EIPR1, TRIM11, SNRPD2P2, GNPAT, LOC149373, EXOC8, SPRTN, C1orf198, CAPN9, SNORA70F, CD46, PARP1, CNIH3, ZC3H8, RGPD8, ZC3H6, TSLIG2, ADSS2, H3-5, LOC100499194, MIR4782, ACTR3, COX20, SH3RF3-AS1, MIR3916,
VN1R5, MIR4677, SULT1C2, CCDC138, ANKRD30BL, SYT14, KCTD3, MTARC1, LINC02897, ZNF669, AHCTF1, PROX1, LINC00538, COA6, IL38, PSD4, MIR4267, TMEM185B, TGFB2, RABL2A, NIFK, MIR1537, DBI, DPP10-AS1, LINC01354,
DDX18, VDR, CCDC93, IRF2BP2, B3GALNT2, LINC01101, NR4A2, GPD2, AFF3, PSMD14, SLC38A11, ERMN, ACVR1, RESF1, OR2B11, GCSAML-AS1, OR2C3, OR2W5, ZNF496, TRIM67, FSAF1, FAM89A, MIR1182, ARV1, TTC13,
SCN3A, TMEM87B, MERTK, GRB14, SCN2A, ENAH, MIR4266, MIR4265, SPMIP3, PTPN18, DESI2, SLC35F5, LINC01191, AGT, TLR5, DNAH14, SOWAHC, ZNF695, ANAPC1, SULT1C3, SULT1C4, ARID4B, TBCE, GGPS1, GCC2,
RANBP2, VMA22, IMP4, SCCPDH, ZNF124, ZNF670, MIR4671, LOC389033, INSIG2, EN1, INHBB, OR2M1P, OR2T8, OR2L8, OR2W3, OR2AK2, NID1, RNU4ATAC, DISC2, ERO1B, LYST, C2orf76, OR2M5, C1QL2, LINC00184,
AURKAP1, C1orf115, RNU5F-1, MARK1, STK39, IPO8, NLRP3, LINC00941, OR6F1, OR13G1, ACVR1C, PROC, MIR4783, IWS1, CYTIP, LIMS2, MYO7B, GPR17, SAP130, POLR2D, AMMECR1L, SFT2D3, UPP2, ZNG1B, LINC00582,
COBLL1, TSNAX, OR2G2, GCSAML, OR2G3, SCN1A, GNG4, DRC8, SEPTIN10, WDSUB1, POTEE, GPR148, LOC255654, CR1L, SCTR, COG2, HECW2, SULT1C5P, CCDC74A, SUSD4, LOC440910, RAB6D, LINC01120, LINC03124, LOC401010,
ZNF670-ZNF695, RAB6C, EXO1, MTLN, LOC339529, MALL, RALB, LGALS8-AS1, HEATR1, OR11L1, OR14A16, OR2L2, CCDC74B, MED15P9, BUB1, EDARADD, OR2L5, CR1, OR2L1P, FAR2P2, MAP1LC3C, EPB41L5, RAB3GAP2, MIR4785, CAPRIN2,
TBR1, SLC4A10, OR1C1, GALNT5, CYP27C1, UGGT1, HS6ST1, WDR33, FLJ13224, SINHCAF, FBLN7, ZNF678, EPHX1, SMPD4, PLEKHB2, FAM168B, AMER3, TFB2M, CNST, OR2G6, DENND5B-AS1, OSBPL6, LINC01139, ERCC3, MAP3K2,
FIGN, CHML, RAB6C-AS1, MAP10, LOC100507334, CD302, LGALS8, TRIM58, DDX11, OR2L3, TUBA3D, XIRP2, DDX11L2, CLASP1, CCDC148-AS1, OBSCN, CEP170, RPS7P5, MARCHF7, ARHGEF4, AMN1, CATSPERE, FH, OPN3, ETFBKMT,
OR2T1, MIR3679, MIR4784, CDRT15P3, SMYD2, SPATA17, DNM1L, MARCO, SMARCB1, MZT2A, MTR, FAM138B, LOC100144595, OR2M3, OR2M2, OR2M4, OR2T12, OR2T33, MAP3K21, KCNK1, MIR4427, DENND5B, CREG2, FAHD2B, KCNH7,
TARBP1, PKP4, ARL6IP6, NTPCR, GREM2, ABCB11, SCN9A, KMO, LOC100287010, EIF2D, LIMS1, OR14C36, OR2M7, OR2T6, FGD4, CCNT2, CCNT2-AS1, ACMSD, MAP3K19, TMEM63A, ALG10, GYPC, NIFK-AS1, STAM2, SDCCAG8,
ITGB6, OR2T4, SIPA1L2, RPRM, RIF1, MIR4773-1, MIR4773-2, TNFAIP6, NMI, RBM43, ARL5A, RAB3GAP1, WASH2P, STEAP3, KCNK2, DDX11-AS1, TANK, RBMS1, TSPAN11, SH3RF3, PBX3, ASIC2, CENPF, EDAR, MMADHC,
KCNH1, LYPD8, CCDC148, GALNT2, RHOU, STAT1, MIR3123, LYPD1, KIR2DL4, DLEU2L, ZP4, MIR4435-2HG, LY75, TUBBP5, OR14I1, RND3, LAMB3, DAPL1, PRPF40A, PDE1A, KIF5C, LY75-CD302, YY1P2, L1TD1, BAZ2B,
LOC100507600, ZNF17, ZNF749, VN1R1, NXPH2, USP1, ALG6, FOXD3, TM2D1, PGBD2, LOC100130331, INTS13, CXCR4, FGFR1OP2, EPC2, TP53, MCM6, LCT, DARS1, TRAPPC2B, ZNF304, ZNF548, ZNF547, ZNF543, ZNF772,
WDR64, MIR128-1, CSRNP3, SLC35F3, ANGPTL3, ATG4C, CHRM3, ITGB3BP, MIR4754, A1BG-AS1, ZNF497, A1BG, ZNF837, C12orf71, MED21, ETFRF1, TM7SF3, SNORA14B, GLI2, TOMM20, CYP2J2, ERGIC2, FAR2, MIR4794, MIR4302,
RASSF8-AS1, BHLHE41, SSPN, GPR137B, ZNF134, ZIK1, ZNF416, ZNF530, PABPC1P2, ZNF586, ZNF776, MANSC4, MRPS35, REP15
